# abnormal retina morphology

Organism: Rattus norvegicus
Source: Rat Genome Database, Mammalian Phenotype annotations

any structural anomaly of the thin layer of neural tissue lining the back of the eyeball which contains visual receptors

Genes whose perturbation gives this phenotype (1):
- Pax6 (paired box 6): PMID:7981749

Further genes annotated to more specific terms (12):
Cd36 Lrp5 Cacna1f Gla Crb1 Tmem67 Wfs1 Cryba1 Pde6b Kdr Mertk Myo15a

Identifier: MP:0001325
Synonyms: abnormal retinal morphology
Parent terms: is a abnormal ocular fundus morphology
Child terms with annotated genes: retina degeneration (1); abnormal retina vasculature morphology (5); abnormal retina layer morphology (8); abnormal Muller cell morphology (1); abnormal retina horizontal cell morphology (1); retina gliosis (1)
